Organism: Mus musculus
Source: Mouse Genome Informatics, Mammalian Phenotype annotations of single-gene genotypes

Genes whose perturbation gives this phenotype (1):
- Grid2 (glutamate receptor, ionotropic, delta 2): Grid2<Lc-J>/Grid2<+> PMID:9271665

Phenotype: titubation
posture distinguished by a faltering gait while walking and/or a swaying motion of the trunk or head while resting; often is a characteristic of cellebellar disease
Identifier: MP:0009514
Parent terms: is a abnormal posture
